Organism: Mus musculus (genes given as human orthologs)
Source: Harmonizome dataset Allen Brain Atlas Adult Mouse Brain Tissue Gene Expression Profiles
Set type: tissue
Association: gene-tissue associations by differential expression of gene across tissues
Measurement: gene expression by in situ hybridization

High expression (170):
KNTC1, BTBD16, TUBD1, DDX4, OTOP3, INSC, PPIE, SUPV3L1, CAVIN4, RNASEH2B, IL10, HSF2BP, SLFNL1, ABCG8, PRC1, EPHA2, STAG3, IKZF4, PHEX, PTPN11, GBP6, ABCC8, GPT2, GNRHR, ZBTB6,
IRF6, MAP3K14, CLDND2, RTP1, TTN, METTL15, LRRCC1, DPY19L2, NELL1, LBR, DMRT1, CAPRIN2, DUOX1, TSHB, ATP2C1, NUDT13, TMEM45B, PEMT, LARP7, DUSP12, SNAPC2, TRPM1, ZNF726, ARL9, ZNF580,
RIBC1, OR52I2, BATF3, RWDD3, SLC46A3, RXRG, TRIP13, MEX3C, BPIFB3, FZD5, OR2B11, AMTN, AGXT2, NSMCE2, HES3, STX5, SERTAD3, EPHA1, OR52B4, RCCD1, TSGA13, TBC1D22A, GRP, ACTL9, GMNC,
PRSS57, APOA1, PREPL, CIB1, KIRREL1, MDH1, TNC, SLC22A25, AIRIM, CHFR, LHFPL2, B3GAT3, DNAH8, CHSY1, HSD17B6, LIPI, SLCO4C1, PDCD1LG2, SP1, SEMA3F, ACTRT3, CDH7, ST3GAL6, ARL5B, POC1B,
SMARCD2, CLEC14A, OR1I1, TACC3, TTPA, ERP27, TNKS, FEN1, ANG, SNX29, TPX2, UNC45B, GPR33, KIZ, CCDC110, TDP2, SLC51B, SUSD5, GRXCR1, TINF2, KLRB1, ZNF502, CDC25C, CFAP20DC, C16orf96,
ADAMTS13, RWDD4, BACE2, TCF7L2, CHST3, NRIP2, RNF111, TAS2R10, NOXRED1, AHR, SHD, FAM89A, SARS2, PTH2R, UPF3B, TUBB2A, H2AJ, PTGER3, TMEM258, TIPARP, TRNT1, BRI3BP, ZNF423, SLC29A1, DOP1A,
CTPS1, NXPH1, C16orf46, RHBDL2, SPACA7, MRGBP, SEMA5B, SPINK1, LYPD6B, EPHA8, CACHD1, PSTPIP1, GPR141, APOC4, OR51D1, ODAD2, IL1RAP, CLCF1, RFX6, WNT5B

Low expression (154):
ACER1, CIMAP1C, MGAM, PRLHR, ESR2, CEP152, SLC44A3, ALPK2, HYKK, CST9L, CELA2A, OAS2, FEZF1, ROR1, KLF11, PLA2G2D, PCDH8, TLR8, TRMT9B, TMEM69, ASTE1, EPPIN, NEUROG2, SMPX, SPTB,
SDF2L1, ATF1, TRIM38, TOR1A, KBTBD12, STAT4, SYT5, TIGD4, LRRC30, CYP24A1, SUSD3, MYO1E, ANKAR, TMEM117, SPAG16, ADRA2A, SNTA1, LCLAT1, ZNF518A, CASP8, GLG1, SDCBP2, PIBF1, TAS2R7, FKBP11,
PLSCR4, FANK1, BIRC5, L3HYPDH, DDAH2, LMX1A, OR5J2, RNF139, CDC42BPG, LVRN, TEX22, FABP6, CENPN, PEX11G, CTDSPL, TNIP3, DHX29, AGR3, RAB4B, POLI, CSTF2T, SMAD6, CIMIP5, KRT84, GCNT1,
SLC25A31, MGMT, ALPG, SLC24A4, ZFAND5, TAP1, LOC100132146, PALMD, LRIT1, SGO1, ERN1, NHEJ1, C10orf90, DHRS9, NRAS, TRPV2, GUCY2D, B3GNT3, SLC35D1, SLC15A5, SPMIP10, TAS2R40, TRPV1, KRT1, GLB1L3,
SHPK, OR6B1, OTOR, TMEM107, SLC30A10, LIPH, POF1B, UMODL1, CCDC42, SLC5A11, PFAS, KIF12, DLX4, ZDHHC19, CLEC4A, OR4D6, CALHM4, SIGLECL1, SPMIP3, CEP89, RAB23, PTGR1, POLL, KBTBD2, NT5C1A,
ARMH1, C1orf74, WDPCP, PCLAF, BPIFA2, ORC5, TMEM190, DPPA2, DPP3, TRIM27, LOC101928761, P2RX2, OCSTAMP, NPFF, TMEM42, UBE2D2, RSBN1L, ACCS, OTUD4, CLHC1, PCK2, CCDC38, TRIM72, GJB5, TMEM231,
ADORA2A, LRRC72, SPATA13, TSLIG3B

Gene list: ventral part of PcP
